Fibroblast-like cell, Breast
Mus musculus, CellMarker 2.0

Papers: Parity-induced changes to mammary epithelial cells control NKT cell expansion and mammary oncogenesis. Cell reports 2021 (PMID 34879282)
Tissue: Breast
Condition: normal

Marker genes (1):
- Rsg5: experiment (PMID 34879282)
